# response to Aroclor 1254

Organism: Rattus norvegicus
Source: Gene Ontology annotations
Aspect: biological process
Evidence codes: IEP expression pattern

Any process that results in a change in state or activity of a cell or an organism (in terms of movement, secretion, enzyme production, gene expression, etc.) as a result of an Aroclor 1254 stimulus.

Genes annotated directly (10):
- Ugt1a6a (UDP glucuronosyltransferase family 1 member A6a): involved in, IEP PMID:11854140
- Cyp2b3 (cytochrome P450, family 2, subfamily b, polypeptide 3): involved in, IEP PMID:8937440
- Hpca (hippocalcin): involved in, IEP PMID:18602130
- Lum (lumican): involved in, IEP PMID:18602130
- Nfia (nuclear factor I/A): involved in, IEP PMID:18602130
- Hes1 (hes family bHLH transcription factor 1): involved in, IEP PMID:15862623
- Trdn (triadin): involved in, IEP PMID:18602130
- Cyp2c7 (cytochrome P450, family 2, subfamily c, polypeptide 7): involved in, IEP PMID:8471063
- Ugt1a7c (UDP glucuronosyltransferase 1 family, polypeptide A7C): involved in, IEP PMID:11854140
- Cyp1a1 (cytochrome P450, family 1, subfamily a, polypeptide 1): involved in, IEP PMID:19373505

Identifier: GO:1904010
Parent terms: is a response to chemical
